Set: Proteins Involved in Rett Syndrome
Species: Homo sapiens
Database: Enrichr library Elsevier Pathway Collection
Set type: genes taking part in a curated pathway
Resource: http://www.transgene.ru/disease-pathways/

Genes (15):
MIR381, NTNG1, MIR30A, FMR1, PCDH7, DNMT1, IGF1, ACTB, MIR495, MECP2, CDKL5, DLX5, BDNF, FOXG1, REST
